Disease: nuclear type mitochondrial complex I deficiency 30
Species: Rattus norvegicus
Database: Alliance of Genome Resources disease annotations
Description: A nuclear type mitochondrial complex I deficiency that has material basis in hemizygous mutation in the NDUFB11 gene on chromosome Xp11.3.
Identifier: DOID:0112098
Synonyms: MC1DN30
Parent terms: is a X-linked recessive disease; is a nuclear type mitochondrial complex I deficiency
Evidence codes: IEA electronic annotation

Associated genes (2):
- Ndufb11 (NADH:ubiquinone oxidoreductase subunit B11): implicated via orthology, IEA based on NDUFB11 (Hsa)
- Ndufb11b (NADH:ubiquinone oxidoreductase subunit B11B): implicated via orthology, IEA based on NDUFB11 (Hsa)
